# glutamate-cysteine ligase activity

Organism: Candida albicans SC5314
Source: Gene Ontology annotations
Aspect: molecular function
Evidence codes: IBA biological aspect of ancestor; ISS sequence or structural similarity

Catalysis of the reaction: L-cysteine + L-glutamate + ATP = L-gamma-glutamyl-L-cysteine + ADP + 2 H+ + phosphate.

Genes annotated directly (1):
- GCS1 (glutamate--cysteine ligase): enables, ISS PMID:14706824; IBA

Identifier: GO:0004357
Parent terms: is a acid-amino acid ligase activity
